# CCDC81

Organism: Homo sapiens
Source: miEAA, miRTarBase mature

microRNAs (4):
- hsa-miR-4705
- hsa-miR-548c-3p
- hsa-miR-6802-3p
- hsa-miR-513b-5p
